Organism: Gallus gallus
Source: Gene Ontology annotations
Aspect: biological process
Evidence codes: IBA biological aspect of ancestor; IEA electronic annotation

Genes annotated directly (5):
- DMGDH (dimethylglycine dehydrogenase): involved in, IEA
- ALPL (alkaline phosphatase, biomineralization associated): involved in, IEA
- ACHE (acetylcholinesterase (Cartwright blood group)): involved in, IBA
- ENPP6 (ectonucleotide pyrophosphatase/phosphodiesterase 6): involved in, IBA; IEA
- A0A8V0X5B8: involved in, IBA

GO term: choline metabolic process
The chemical reactions and pathways involving choline (2-hydroxyethyltrimethylammonium), an amino alcohol that occurs widely in living organisms as a constituent of certain types of phospholipids and in the neurotransmitter acetylcholine.
Identifier: GO:0019695
Synonyms: choline metabolism
Parent terms: is a metabolic process
Child terms with annotated genes: choline catabolic process (1)
